Isatin
Homo sapiens, DSigDB

Evidence: text mining of abstracts

Genes named with it (3):
- CASP3 (caspase 3): PMID 23656488, 21441025, 22033021, 23376416, 24368567, 20139909
- CSF2RA (colony stimulating factor 2 receptor subunit alpha): PMID 20664698, 21073954, 21863743, 20651027, 23987067, 20102442
- MAOB (monoamine oxidase B): PMID 21134756, 21134756, 23207410, 23207410, 23207410, 21778064
